benign recurrent intrahepatic cholestasis 1
Caenorhabditis elegans, Alliance of Genome Resources disease annotations

A benign recurrent intrahepatic cholestasis characterized by typically autosomal recessive inheritance that has material basis in mutation in the ATP8B1 gene on chromosome 18q.

Identifier: DOID:0070231
Synonyms: BENIGN RECURRENT INTRAHEPATIC CHOLESTASIS TYPE 1; BRIC1; BRIC type 1; Summerskill syndrome
Parent terms: is a autosomal recessive disease; is a benign recurrent intrahepatic cholestasis
Evidence codes: IEA electronic annotation

Associated genes (1):
- tat-2 (Phospholipid-transporting ATPase): implicated via orthology, IEA based on ATP8B1 (Hsa)
